Organism: Homo sapiens
Source: miEAA, GO Annotations indirect mature

microRNAs (185):
hsa-miR-4635, hsa-miR-6768-5p, hsa-miR-1295a, hsa-miR-6817-3p, hsa-miR-3529-5p, hsa-miR-297, hsa-miR-490-3p, hsa-miR-4670-3p, hsa-miR-1343-3p, hsa-miR-5681a, hsa-miR-3929, hsa-miR-3161, hsa-miR-6888-3p, hsa-miR-365a-3p, hsa-miR-199a-3p, hsa-miR-615-5p, hsa-miR-6831-5p, hsa-miR-27b-3p, hsa-miR-4672, hsa-miR-215-5p, hsa-miR-1471, hsa-miR-6809-3p, hsa-miR-6732-5p, hsa-miR-1915-5p, hsa-miR-335-3p,
hsa-miR-4659a-3p, hsa-miR-4753-3p, hsa-miR-181a-5p, hsa-miR-124-3p, hsa-miR-939-3p, hsa-miR-4781-3p, hsa-miR-130b-5p, hsa-miR-7856-5p, hsa-miR-130a-3p, hsa-miR-548t-5p, hsa-miR-509-5p, hsa-miR-4761-3p, hsa-miR-4789-3p, hsa-miR-15a-3p, hsa-miR-376c-3p, hsa-miR-103a-3p, hsa-miR-204-5p, hsa-miR-488-3p, hsa-miR-140-5p, hsa-miR-4646-5p, hsa-miR-513a-3p, hsa-miR-3153, hsa-miR-3145-5p, hsa-miR-199a-5p, hsa-miR-6792-5p,
hsa-miR-199b-3p, hsa-miR-7-5p, hsa-miR-548az-5p, hsa-miR-1470, hsa-miR-4313, hsa-miR-181c-5p, hsa-miR-6882-3p, hsa-miR-4478, hsa-miR-509-3-5p, hsa-miR-3156-5p, hsa-miR-378a-3p, hsa-let-7b-5p, hsa-miR-4733-5p, hsa-miR-4731-5p, hsa-miR-4774-3p, hsa-miR-4503, hsa-miR-1913, hsa-miR-1292-3p, hsa-miR-4531, hsa-let-7a-5p, hsa-miR-6749-3p, hsa-miR-223-5p, hsa-miR-3194-3p, hsa-let-7g-5p, hsa-miR-6895-5p,
hsa-miR-216a-3p, hsa-miR-6733-5p, hsa-miR-223-3p, hsa-miR-6816-3p, hsa-miR-3152-5p, hsa-miR-4480, hsa-miR-135b-5p, hsa-miR-4643, hsa-miR-4310, hsa-miR-3158-5p, hsa-miR-5589-5p, hsa-miR-599, hsa-miR-6826-3p, hsa-miR-567, hsa-miR-595, hsa-miR-153-5p, hsa-miR-6873-3p, hsa-miR-5704, hsa-miR-31-3p, hsa-miR-5692a, hsa-miR-1283, hsa-miR-508-5p, hsa-miR-26b-5p, hsa-miR-5193, hsa-miR-510-3p,
hsa-miR-6841-3p, hsa-miR-4778-3p, hsa-miR-10b-5p, hsa-miR-3927-3p, hsa-miR-6833-3p, hsa-miR-221-3p, hsa-miR-6783-3p, hsa-miR-3616-5p, hsa-miR-7157-5p, hsa-miR-20a-5p, hsa-miR-6852-5p, hsa-miR-1256, hsa-miR-1306-5p, hsa-miR-101-3p, hsa-miR-4789-5p, hsa-miR-4717-5p, hsa-miR-193b-3p, hsa-miR-335-5p, hsa-let-7i-5p, hsa-miR-142-3p, hsa-miR-581, hsa-miR-942-5p, hsa-miR-1179, hsa-miR-4668-5p, hsa-miR-573,
hsa-miR-501-5p, hsa-miR-203a-3p, hsa-miR-653-5p, hsa-miR-4469, hsa-miR-6887-3p, hsa-miR-5197-5p, hsa-miR-6742-3p, hsa-miR-147a, hsa-miR-6739-5p, hsa-miR-9-5p, hsa-miR-6728-3p, hsa-miR-936, hsa-miR-4644, hsa-miR-4289, hsa-miR-3121-5p, hsa-miR-379-5p, hsa-miR-7108-3p, hsa-miR-27a-3p, hsa-miR-5192, hsa-miR-513c-3p, hsa-miR-6795-3p, hsa-miR-1264, hsa-miR-185-5p, hsa-let-7c-5p, hsa-miR-3681-3p,
hsa-miR-4667-3p, hsa-miR-202-5p, hsa-miR-466, hsa-miR-98-5p, hsa-miR-211-5p, hsa-miR-4306, hsa-miR-6867-5p, hsa-miR-1270, hsa-miR-6834-3p, hsa-miR-548n, hsa-miR-627-3p, hsa-miR-6781-5p, hsa-let-7f-5p, hsa-miR-5581-5p, hsa-miR-6796-3p, hsa-miR-4297, hsa-miR-222-5p, hsa-miR-620, hsa-miR-4659b-3p, hsa-miR-3606-3p, hsa-miR-324-3p, hsa-miR-192-5p, hsa-miR-128-3p, hsa-miR-502-5p, hsa-miR-4418,
hsa-miR-204-3p, hsa-miR-6818-5p, hsa-let-7d-5p, hsa-miR-4768-5p, hsa-miR-6875-3p, hsa-miR-8063, hsa-miR-8083, hsa-miR-7110-3p, hsa-miR-3129-5p, hsa-miR-298

microRNA set: neuron fate commitment (GO:0048663)
